stomach disease
Homo sapiens, Alliance of Genome Resources disease annotations

A gastrointestinal system disease that is located in the stomach.

Identifier: DOID:76
Synonyms: gastric disease; gastric diseases; gastropathy; stomach diseases; stomach disorder
Parent terms: is a gastrointestinal system disease
Child terms with annotated genes: autoimmune gastritis (1); Zollinger-Ellison syndrome (3); functional gastric disease (6); gastroparesis (1); hiatus hernia (10); gastric outlet obstruction (1); gastritis (28); Cronkhite-Canada syndrome (31); peptic ulcer disease (70); Stomach Neoplasms (253)
Further genes annotated only to more specific terms: 355
Evidence codes: IAGP association of genotype and phenotype; IEA electronic annotation

Associated genes (9):
- CALCA (calcitonin related polypeptide alpha): implicated via orthology, IEA based on Calca (Rno)
- CDKN1A (cyclin dependent kinase inhibitor 1A): marker via orthology, IEA based on Cdkn1a (Rno)
- FGFR2 (fibroblast growth factor receptor 2): implicated, IAGP PMID:11325814
- HLA-DQB1 (major histocompatibility complex, class II, DQ beta 1): implicated, IAGP PMID:20405713
- KCNQ1 (potassium voltage-gated channel subfamily Q member 1): implicated via orthology, IEA based on Kcnq1 (Rno)
- MUC5AC (mucin 5AC, oligomeric mucus/gel-forming): implicated via orthology, IEA based on Muc5ac (Rno)
- PTEN (phosphatase and tensin homolog): marker via orthology, IEA based on Pten (Rno)
- TFF1 (trefoil factor 1): marker via orthology, IEA based on Tff1 (Rno)
- TLR9 (toll like receptor 9): implicated, IAGP PMID:20038537
